Organism: Mus musculus
Source: Mouse Genome Informatics, Mammalian Phenotype annotations of single-gene genotypes
Further genes annotated only to more specific terms: 360

Genes whose perturbation gives this phenotype (32):
- Ikzf3 (IKAROS family zinc finger 3): Ikzf3<tm1Kge>/Ikzf3<tm1Kge> PMID:12574333
- Ctla4 (cytotoxic T-lymphocyte-associated protein 4): Ctla4<tm1Shr>/Ctla4<tm1Shr> PMID:19188497
- Il4 (interleukin 4): Il4<tm1Cgn>/Il4<tm1Cgn> PMID:9703318
- Mpz (myelin protein zero): Mpz<tm1Msch>/Mpz<+> PMID:10632602
- Pstpip2 (proline-serine-threonine phosphatase-interacting protein 2): Pstpip2<m1Bcs>/Pstpip2<m1Bcs> PMID:22646813
- Ptpn22 (protein tyrosine phosphatase, non-receptor type 22 (lymphoid)): Ptpn22<tm1.1Draw>/Ptpn22<tm1.1Draw> PMID:23619366; Ptpn22<tm1.1Draw>/Ptpn22<+> PMID:23619366
- Cysltr2 (cysteinyl leukotriene receptor 2): Cysltr2<tm1Ykn>/Cysltr2<tm1Ykn> PMID:22416124
- Xcl1 (chemokine (C motif) ligand 1): Xcl1<tm1.1Dnax>/Xcl1<tm1.1Dnax> PMID:21300913
- Trim21 (tripartite motif-containing 21): Trim21<tm1Mwah>/Trim21<tm1Mwah> PMID:19635858
- Foxp3 (forkhead box P3): Foxp3<tm8Ayr>/Y PMID:17220874
- Btk (Bruton agammaglobulinemia tyrosine kinase): Btk<xid>/Btk<xid> PMID:17574818
- Rasgrp1 (RAS guanyl releasing protein 1): Rasgrp1<m1Anu>/Rasgrp1<m1Anu>
- Cd22 (CD22 antigen): Cd22<tm2Lnit>/Cd22<tm2Lnit> PMID:23836650; Cd22<tm3Lnit>/Cd22<tm3Lnit> PMID:23836650
- Cd1d1 (CD1d1 antigen): Cd1d1<tm1Luc>/Cd1d1<tm1Luc> PMID:16339525
- Padi2 (peptidyl arginine deiminase, type II): Padi2<tm1Lex>/Padi2<tm1Lex> PMID:22984079
- Nfkb2 (nuclear factor of kappa light polypeptide gene enhancer in B cells 2, p49/p100): Nfkb2<Lym1>/Nfkb2<Lym1> PMID:18025196
- Nfkbia (nuclear factor of kappa light polypeptide gene enhancer in B cells inhibitor, alpha): Nfkbia<tm1.1Pjc>/Nfkbia<tm1.1Pjc> PMID:20696914
- Havcr1 (hepatitis A virus cellular receptor 1): Havcr1<tm1Kuch>/Havcr1<tm1Kuch> PMID:22773818
- Fasl (Fas ligand): Fasl<tm1.1Lest>/Fasl<tm1.1Lest> PMID:14764677
- Fas (Fas cell surface death receptor): Fas<lpr-cg>/Fas<lpr-cg> PMID:2302830; Fas<lpr>/Fas<lpr> PMID:2708160; Fas<lpr>/Fas<lpr> PMID:17574818
- Mpg (N-methylpurine-DNA glycosylase): Mpg<tm1Lds>/Mpg<tm1Lds> PMID:17098815
- Aire: Aire<tm1Mmat>/Aire<tm1Mmat> PMID:15699112; Aire<tm2Mmat>/Aire<tm2Mmat> PMID:19015306; Aire<tm1Mmat>/Aire<tm2Mmat> PMID:19015306
- Siglecg (sialic acid binding Ig-like lectin G): Siglecg<tm1Lnit>/Siglecg<tm1Lnit> PMID:17572677
- Ltc4s (leukotriene C4 synthase): Ltc4s<tm1Blam>/Ltc4s<tm1Blam> PMID:22416124
- Gata1 (GATA binding protein 1): Gata1<tm6Sho>/Gata1<tm6Sho> PMID:22416124
- Ifih1 (interferon induced with helicase C domain 1): Ifih1<Rgsc422>/Ifih1<+> PMID:24530055
- Tnf (tumor necrosis factor): Tnf<tm3Gkl>/Tnf<tm3Gkl> PMID:16983719
- H2-Ab1 (histocompatibility 2, class II antigen A, beta 1): H2-Ab1<bm12>/H2-Ab1<bm12> PMID:8388689
- Lcp2 (lymphocyte cytosolic protein 2): Lcp2<twm>/Lcp2<twm>
- Ccnt1 (cyclin T1): Ccnt1<Gt(RRR115)Byg>/Ccnt1<Gt(RRR115)Byg> PMID:17938200
- Rag1 (recombination activating 1): Rag1<tm1Mom>/Rag1<tm1Mom> PMID:18354038
- Ptpn6 (protein tyrosine phosphatase, non-receptor type 6): Ptpn6<me>/Ptpn6<me> PMID:1184950

Phenotype: autoimmune response
condition in which cells and/or antibodies arise from and are directed against one's own tissues
Identifier: MP:0001844
Parent terms: is a abnormal self tolerance
Child terms with annotated genes: abnormal susceptibility to autoimmune disorder (303); rheumatoid arthritis (6); increased autoantibody level (133); decreased autoantibody level (8)
